Compound: 4,4'-BIPHENOL
Species: Homo sapiens
Database: DSigDB
Evidence: PubChem bioassay activity

Targets (4):
- AR (androgen receptor): Ratio Potency (uM) 36.2377 uM
- ESR1 (estrogen receptor 1): Potency 4.3541 uM; Potency 27.7009 uM; Ratio Potency (uM) 36.2509 uM
- NFE2L2 (NFE2 like bZIP transcription factor 2): Ratio Potency (uM) 4.03244 uM
- PPARG (peroxisome proliferator activated receptor gamma)
